Organism: Mus musculus
Source: miEAA, miRPathDB GO Biological process mature

microRNAs (2):
mmu-miR-142a-5p mmu-miR-186-5p

microRNA set: cell chemotaxis
